Gene set: Midbrain raphe nuclei
Species: Mus musculus
Database: Enrichr library Allen Brain Atlas
Set type: genes expressed above or below the brain average in a brain structure
Resource: http://www.brain-map.org/

Up-regulated or higher (301):
Bmx Slc6a1 Il13ra1 Ldb2 Btk Tmem176b Xrcc3 Mgat4c Mpped2 Insl6 Gls Fign Sell Ninj2 Crebzf Chrdl1 Snx33 Palld Snrpd2 Dab2 Dcstamp Cpa5 Krtcap2 Trappc5 Pou2af3
Ephx3 Vtn Tacr3 Vps18 Twist2 Matn1 Edem1 Egfr Pnpla2 Ntn1 Akr1b1 Slitrk6 Susd2 Dnase1l3 Tmem168 Ugt1a1 Lrrc43 Slc10a4 Yars2 Ildr1 Ccl28 Abcc4 Rnf152 Fam184a Slc2a4
Rest Lmx1b Timp1 Rnase4 Cdc6 Epas1 Irx2 Pbx3 Acly Tnip3 En1 Lax1 Tmem219 Bbx Gtf3c2 Popdc1 Wtip Ddc Dll1 Mylk Sec24a Iqcj Wnt5a Slc6a12 Daam2
Etfb Itih5 Hhat Acrbp Vapb Rgn Maob Hspe1 Ppp1r3d S100a10 Slc6a13 Use1 Aldh1a1 Galm Chrnb3 Chrm5 Tmem79 Tmem185b Prr5 Exosc10 Lctl Arid1b Nfatc2ip Pdlim2 CSHL1
Lrp1b Bet1 Gmps Gch1 Dppa4 Cdk20 Igf2 Apoc2 Fzd2 Snx6 Slc16a5 Ntf3 Lad1 Dph2 Grb7 Fgf3 Vwa5b1 Lipt1 Gpx6 Esr2 Vim C17ORF98 Cacng4 Nkain4 Wwp2
Postn Sdc2 Bbs4 Rab9 Rtp2 Gsc2 Rfx7 Cr2 Slc33a1 Clcc1 Fam169a Drc11 Col11a1 Cdh23 Pcdhac1 Zcchc17 Itgae Rimklb Dcc Fbln1 Pitx2 Ghrhr Flt3l Il13ra2 Rit2
Tmlhe Slc15a3 Col4a2 Ntrk1 Dpyd Anxa4 Chrna5 Lep Il4ra Cdhr2 Dnlz Emilin2 LOC102723899 Chrna2 Ascl2 Sh2d7 Cbln4 Lamp3 Dcn P2rx2 Hdac6 Pah Cdca7 Clcn5 Oprd1
Crispld2 Tex11 Tshz2 Gabrp Agmo Slc17a8 Fam8a1 Myl9 Kif15 Tm4sf20 Slc18a2 Amigo3 Pax3 Tfpi Abat Ntsr1 Pnoc Rac2 Ahctf1 Aspn Gpr22 Mustn1 Slc6a4 Atm Myom3
Amigo2 Aadac Tmco1 Fgfr4 Stard10 Akr1b10 Nsun3 Gjd4 Pkd1l2 Colec12 Mypn A1bg Slc22a3 Ifit1 Clec12a Cubn Serping1 Gpr142 Cryba2 Elf2 Nlrc4 Rnase9 Fcgr2b Haus6 Slc25a24
Mafk Cacybp Glb1l Wfdc1 Itgb6 Igfbp3 Adh4 Lman1l Stab1 Avpr1a Or52h1 Spa17 Prdm9 C11ORF86 Il1rn Pate2 Mettl22 Crb1 Slco3a1 Zg16 Ints8 Zbp1 Lyz1 Nek5 Klf11
Slc67a1 Pde6a Acmsd Get1 Izumo1 Crip1 MMP23B Cfb Cd69 Sardh Arhgdig Nemp1 Ears2 Etfa Cish Gsto2 Tmc1 Pde3a NAT6 Nupr1 Pax7 Psmg3 Haus4 C3ORF67 Smoc1
Slc6a3 Irx1 Tph2 Tbc1d8b Or52d1 Xbp1 Rcan3 Adamts12 Cxcl12 Notch4 C1d Shroom1 Pdilt Serpina11 Ptger4 Slc25a43 Hmgn1 Fgd5 Calr3 Htr1a Smpdl3b Slc25a13 Ggn Colgalt1 Foxa1
Hcrtr1

Down-regulated or lower (300):
Abce1, Acr, Acss1, Adamts17, Alg8, Ambra1, Ankrd26, Ankrd45, Ankrd9, Ap4s1, Por, Arpp19, Arsj, Atl2, Atp23, B3gnt5, Bhmt, Borcs8, C11ORF68, C15ORF52, C16ORF46, C16ORF74, C1ORF111, C1ORF177, C1ORF210,
C3ORF62, C8a, Ca7, Ccdc12, Ccdc33, Ccdc9, Ccl20, Cdc26, Cdc42se1, Cdc42se2, Cdhr5, Cdx1, Ceacam1, Cenpc1, Chrnd, Chst15, Chtf8, Cimip2b, Clip1, Cndp2, Crb2, Crtc1, Cse1l, Ctcf, Ctdnep1,
Ctdspl2, CTRB2, Ctsw, Cwc25, Cwc27, CYP4A22, Dact2, Dchs1, Dcp2, Dcun1d3, Ddx21, Ddx46, Dele1, Dgki, Dhx57, Dipk1b, Dnase2b, Dolk, Dpp7, Drc5, Dusp28, Dzip1l, Eapp, Eda2r, Edn3,
Erp27, Etv1, Exoc3l, F13b, Fabp1, Fam124a, Fam131a, Fbxl20, Fbxl9, Fcrl1, Fkbp8, Fzd1, Galk2, Gapdhs, Gba2, Gbgt1, Gcm2, Gkn1, Gna15, Gnrh1, Gpr137c, Gpr39, Gypc, Hdac9, Hebp1,
Helz, Heyl, Hfe, Hhipl1, Hmgxb3, Hnrnpa2b1, Hoxc10, Hpgds, Hps6, Hycc1, Ighmbp2, Igsf6, Il17rd, Il36g, Ing4, Insm1, Itprid1, Jph1, Kcnd1, Kcns2, Kctd15, Kctd18, Rbp2, Kif3b, Kif9,
Klf10, Larp4b, Lcn8, Limd2, Lin52, Lrrc2, Lysmd1, Malt1, Mdga2, Mecom, Med13l, Med9, Mgat4b, Mlec, Mmd, Mmp13, Mnat1, Mocs3, Mogs, Mrpl52, Mrpl53, Msc, Mta2, Mtif3, Mtmr2,
Naaladl1, Nat10, Nat14, Nell1, Neurod2, Nfxl1, Nkapl, Nol8, Npl, Npm2, Nqo2, Nsd1, Nudt13, Nup50, Oas3, Obscn, Ooep, OR4C45, Or52j3, Pabir1, Pask, Pck2, Pdzd8, Pebp4, Pgm5,
Phf13, Phf2, Phospho1, Phrf1, Pi16, Piga, Pla2g5, Plch2, Plekha8, Plpp4, Pnck, Polr3d, Ppdpf, Ppil4, Ppp1r14b, Ppp1r3g, Ppp2r5d, Ppp3ca, Prdm15, Prrg2, Ptges3l, Pus3, Qtrt2, Rab40b, Rabgef1,
Rad54l2, Raly, Rap2b, Rapgef4, Rasl11b, Rbm12, Rccd1, Rem2, Rev1, Rnf24, Ror2, Rtl3, S100a14, S100a5, Scamp2, Sdhaf2, Sephs2, Sertad1, Sgo1, Shld2, Ska1, Slc12a9, Slc20a2, Slc25a16, Slc4a11,
Slc7a6, Slco5a1, Slk, Smarce1, Smcr8, Snip1, Sost, Spaca4, Spata19, Spz1, St3gal2, Stag3, Stox1, Sugp2, Sun5, Syngr4, Taf1c, Taf4, Tatdn1, Tbl3, Tead4, Tert, Thap12, Tmco6, Tmem120a,
Tmem131, Tmem132d, Tmem167, Tmem215, Tmem71, Tmem86a, Tnfaip3, Tnfaip8, Tnfaip8l2, Tnfrsf13b, Tnni2, Treh, Trem2, Tsga13, Tut4, Twf1, Ube4b, Uck2, Usp13, Vegfc, Vwc2, Wars2, Wdr19, Wdr62, Wdr76,
Wdr91, Wwc2, Xrn1, Yju2b, Zbtb12, Zbtb24, Zbtb8a, Zc3h18, Zcchc3, Zfp287, Zfp319, Zfp322a, Zfp507, Zfp553, Zfp580, Zfp638, Zfp775, Zfp92, Zfp93, Zkscan1, Zmynd10, ZNF236, ZNF627, ZNF839, Sp2
